# ZNF681 (zinc finger protein 681)

Organism: Homo sapiens
Source: ChEA3 tissue library, circulatory
Content: genes co-expressed with the factor in samples of this tissue

Co-expressed genes (300):
ZNF675, YAF2, OR7D2, ANKRD44, GPR82, SGK3, SLC15A2, CCL22, SYTL1, RSBN1L, EPC1, ARHGAP15, SUGT1P3, GCC2, RP11-551L14.4, WIPF1, ZNF519, XKR9, MS4A7, ACBD7, RNF125, RCSD1, CSPP1, ZNF585A, SCIMP,
OR7E94P, CRBN, PTH2R, RP11-347C12.1, LY9, KMT2E, CCT6A3P, VPS36, TRIM52, FAM133B, HMGN2P46, SIDT1, TRAF3IP3, AC009060.1, CENATAC, ANKRD12, DOCK8, RP11-526D8.11, ALG11, CPN2, REL, GNRHR2, DOCK2, SPN, GFI1B,
ITGAL, SPDYE1, SKINT1L, JAKMIP2, TUT4, RP11-402K9.1, RP11-153M7.3, SPRYD4, TMEM161B, TMEM220, AC109486.1, ACSM2B, SETDB2, LILRB4, TMPRSS11BNL, MYO1F, CATSPERB, ZFP42, SLAMF6, ACADSB, FAM153B, TYW5, ARAP2, RHOH, ZNF100,
REXO1L1P, CEP135, GUSBP3, ZMAT1, AC017081.1, AC017081.3, TERF1, C3orf62, PROM2, TVP23A, PLBD1, CCDC66, ERO1B, ARHGAP30, CCL21, PAG1, AOAH, SLC68A2P, KRIT1, ADGRE2, IRF8, SLFN12L, MRPS17P1, C2orf92, ANKAR,
RASEF, C6orf163, PPP5D1P, GRAMD4P3, C4orf36, SPINK9, HUNK, TM2D3, CTD-2206N4.4, ZNF347, KCNMB3, AL596220.1, NPIPB4, LILRA6, TESPA1, CCDC200, ZNF554, FCAR, SFMBT2, AC004813.1, MOB3B, PPP2R2B, CCDC7, IL12RB1, NIBAN3,
FGFR1OP2, QRSL1P3, CATIP, RBM39, LAIR1, KIAA0586, SETD2, LAX1, MED28, GUSBP2, ANKUB1, IQANK1, PTPN7, KAT2B, HLA-L, SACK1F, FCRL3, SYNE2, C2CD3, IL10RA, AC073333.1, NCKAP1L, RP11-332O19.2, WNT9B, MAP4K1,
DLEU1, DENND1C, ZNF257, PCBD2, OAZ3, C2orf81, SCAF11, CD84, DELEC1, PPHLN1, TRMT10B, GPX2, FCGR2A, RP11-64D22.1, ZNF708, GTSF1, FNBP4, MTO1, MYO1G, FAM47E, TNFSF8, IKZF3, CLEC4E, GPR141, ATP5MGL,
RALGAPA1, ARL4AP1, HTN1, SCN3B, SCAPER, GREB1, DENND1B, RPS2P45, SLC71A3P, TSC22D3, ZNF793, CFAP74, STRC, STXBP3, FAM217B, PLXNC1, SLF1, SLA, TMEM45B, EVI2B, B3GALT5, CREBRF, IL18, CYP2C9, FUT2,
HNRNPA1P68, MORN3, NECTIN4-AS1, RP1-76C18.1, USP15, ZNF283, HAVCR2, TSPAN10, PGM5P2, PIK3R5, ZNF81, CFAP92, SULT2A1, ZNF43, C11orf21, DDX50P1, ZNF136, RGS13, FAM153A, SON, RERG, TVP23C, GOLGA2P5, GCSAML, CLLU1,
ZNF107, MAF, TRAPPC6B, ADGRG2, ZNF736, SPIB, ZFP14, ZNF440, GTF2H2, LILRB3, HLA-DPA1, ZNF90P1, LPO, OR7A17, UGT1A1, CYRIB, SLC38A9, DCDC1, LCOR, NWD1, FTO, IGDCC3, MOB1A, CD69, ZNF429,
C5AR2, C21orf91, ZNF506, ODF2L, WHAMMP3, ZNF141, HCAR1, TRPM6, CD300A, SERPINA10, CYSLTR1, SPDYE16, NPAP1, CTD-2542C24.2, PROX2, PRRG4, ZNF791, BRAF, ZNF331, AUTS2, REPS2, SECISBP2, AC107081.1, LPAR6, PAPOLG,
SPDYA, SNX29P2, RILPL2, SIGLEC15, ZNF644, ZNF726, MOSPD2, RP5-1000K24.2, POLR1HASP, ZNF382, ZIK1P1, PTGR2, AHI1, KCNB1, PCDHB9, PABIR3, CCDC180, CSF3R, KIF6, ZNF326, SLC28A2, RP11-44F14.1, RP11-294O2.1, PARP15, IL21R
